Organism: Homo sapiens
Source: DSigDB
Evidence: PubChem bioassay activity

Targets (1):
- PPARG (peroxisome proliferator activated receptor gamma): Ratio Potency (uM) 9.09931 uM

Compound: 4-BIPHENYLACETIC ACID
